TRMT61B
Homo sapiens, miEAA, NPInter mature

microRNAs (21):
hsa-miR-105-3p, hsa-miR-1265, hsa-miR-1283, hsa-miR-143-3p, hsa-miR-15b-3p, hsa-miR-186-3p, hsa-miR-187-3p, hsa-miR-2276-3p, hsa-miR-3185, hsa-miR-331-3p, hsa-miR-371a-3p, hsa-miR-4274, hsa-miR-4328, hsa-miR-450b-3p, hsa-miR-497-3p, hsa-miR-520d-3p, hsa-miR-524-3p, hsa-miR-573, hsa-miR-606, hsa-miR-769-3p, hsa-miR-873-5p
